Organism: Mus musculus
Source: UniBind robust binding sites (part 2 of 6)
Method: ChIP-seq peaks with a well-placed motif match, within 1000 bases of a transcription start site; from most of the collection's experiments

Genes with a site, most supported first, continued:
Hsd17b10, Kdm5c, Hccs, Gm15246, Lypla1, Gm37988, Rrs1, Snhg6, Cspp1, Arfgef1, Prex2, Terf1, Gm38342, Ube2w, Eloc, D030040B21Rik, ENSMUSG00000102766, Lmbrd1, Adgrb3, Gm9884, Dst, Arhgef4, Hs6st1, Sema4c, Tmem131,
Tsga10, Gm26805, Lipt1, Eif5b, Txndc9, Lonrf2, Chst10, Rnf149, ENSMUSG00000097083, Creg2, Gpr45, Tgfbrap1, Nck2, Ecrg4, Uxs1, Ormdl1, Pms1, Gm28778, Hspd1, Hspe1, Mars2, Plcl1, Als2, Fzd7, Eef1b2,
Ndufs1, Mettl21a, Gm28982, Map2, Fn1, Apol7d, Marchf4, Rpl37a, ENSMUSG00000093155, Dnpep, Acsl3, Utp14b, 2810459M11Rik, Armc9, Ptma, Arl4c, Agap1, Lrrfip1, Asb1, Rnpepl1, 5033417F24Rik, Sned1, Mterf4, Gm28535, Stk25,
Gm28536, Dtymk, Gin1, Ppip5k2, Gm15699, Phlpp1, Gm20753, Dsel, Clasp1, Rnu4atac, ENSMUSG00000107722, Ralb, Insig2, Gm37174, Ddx18, Nckap5, Mgat5, Zranb3, R3hdm1, Dars1, Srgap2, Fam72a, Elk4, Tmcc2, Rbbp5,
6030442K20Rik, Pik3c2b, Ppp1r15b, Gm26616, Adora1, Adipor1, Ppp1r12b, Rnpep, Timm17a, Nav1, ENSMUSG00000054412, Csrp1, Tmem9, Ddx59, 9230116N13Rik, Cdc73, Swt1, Trmt1l, Edem3, 2810414N06Rik, Smg7, Dhx9, Glul, Teddm2, Mir8114,
Gm9530, Xpr1, Acbd6, Cep350, ENSMUSG00000102833, Cop1, ENSMUSG00000073528, Zbtb37, Gas5, Gm26224, Gm22489, Prdx6, Mettl13, Prrc2c, Slc19a2, Gm32391, Tiprl, Gpr161, Tmco1, Aldh9a1, Mgst3, Hsd17b7, 3110045C21Rik, ENSMUSG00000053925, Ppox,
Ufc1, Dedd, Pfdn2, Nit1, Pea15a, Igsf9, Dusp23, Opn3, Chml, Akt3, 4930527J03Rik, Tfb2m, Cnst, Sccpdh, Ahctf1, ENSMUSG00000073486, Coq8a, Acbd3, Cnih3, Susd4, Rab3gap2, Bpnt1, Slc30a10, Gm2061, Kctd3,
Angel2, Pacc1, Utp25, Cr1l, Mthfd1l, Gm21321, Fbxo30, ENSMUSG00000097007, Adat2, Pex3, Heca, Reps1, Bclaf1, ENSMUSG00000069713, Ahi1, Tbpl1, LOC139637970, Epb41l2, Gm9767, Gm47483, Rnf146, Gm30698, Nkain2, ENSMUSG00000046463, Slc60a2a,
Amd1, Afg1l, Ostm1, Sobp, 9030612E09Rik, Gm48123, Septin10, Sowahc, Anapc16, Ascc1, Ccar1, Rufy2, Sirt1, Ctnna3, Gm28139, Ank3, Fam13c, ENSMUSG00000037747, Gm48022, Ipmk, Snrpd3, Gucd1, Cabin1, Smarcb1, Slx9,
Pttg1ip, Rrp1, Mier2, Arid3a, Stk11, Pwwp3a, Ndufs7, Pcsk4, Reep6, Mex3d, Tcf3, ENSMUSG00000104429, Gadd45b, Fzr1, Nfic, Uqcc6, Nfyb, Txnrd1, Washc4, Prdm4, Syn3, ENSMUSG00000054027, Ascl1, Nup37, Parpbp,
Utp20, Lta4h, Snrpf, 4933408J17Rik, Cradd, Socs2, Eea1, Dusp6, Cep290, Tmtc3, Rlig1, Slc6a15, Ppp1r12a, Csrp2, Zdhhc17, Nap1l1, Glipr1l1, Glipr1l3, Cpsf6, Rap1b, Helb, Tmbim4, Wif1, Tbc1d30, Mirlet7i,
ENSMUSG00000112237, Mon2, Tafa2, Cdk4, Shmt2, Nab2, ENSMUSG00000040195, Atp5f1b, Snord59a, ENSMUSG00000111947, Gls2, Pan2, Zc3h10, Rpl41, Rps26, Sfi1, Sf3a1, Ccdc157, Mtmr3, Nf2, Nipsnap1, Thoc5, Zmiz2, Ppia, ENSMUSG00000086839,
Purb, Nacad, Igfbp3, Fignl1, Ppp3r1, C1d, Meis1, Cep68, Ugp2, Tmem17, Cct4, Fam161a, Xpo1, Usp34, Ppp4r3b, ENSMUSG00000086725, Ccdc88a, Rtn4, Bod1, Nsg2, Snrnp25, Ubtd2, Fbxw11, Insyn2b, Lsm11,
Trim41, Maml1, Hnrnph1, Zfp354c, Phykpl, Sec24a, Jade2, Hspa4, Irf1, Hint1, G3bp1, Cnot8, ENSMUSG00000087347, Trim17, H2ac25, H2bc26, ENSMUSG00000106175, Snap47, Jmjd4, Mprip, Cops3, Med9, Med9os, Tom1l2, Drc3,
Llgl1, Shmt1, Tmem11, Ulk2, Specc1, Zswim7, Ttc19, Pmp22, Map2k4, Zkscan6, Dnah9, Gm12296, Myh10, 9130213A22Rik, Polr2a, Zbtb4, 2810408A11Rik, Neurl4, Gps2, Eif5a, Mink1, Camta2, C1qbp, Dhx33, Txndc17,
4933427D14Rik, Gm57849, Med31, 4930563E22Rik, Mybbp1a, Camkk1, 4732414G09Rik, Pafah1b1, Mettl16, Mnt, Srr, Smg6, 1700016P03Rik, Mir212, Inpp5k, Tlcd3a, Dbil5, Gemin4, Abr, Nsrp1, Mir423, Ssh2, Nek8, Tlcd1, Rab34,
Bltp2, Aldoc, Pigs, Unc119, Sarm1, Utp6, Tefm, Rhot1, Cdk5r1, Asic2, Dusp14, Tada2a, Aatf, Znhit3, Ppm1d, ENSMUSG00000088091, Tubd1, Rps6kb1, Dhx40, Gdpd1, Trim37, Gm11491, Ppm1e, Rnf43, Supt4a,
Msi2, C030037D09Rik, Coil, Ankfn1, Tom1l1, Nme1, Nme1-nme2, Tob1, Xylt2, Gm11542, Phb1, Zfp652, Zfp652os, Phospho1, ENSMUSG00000085578, 4833417C18Rik, Kpnb1, Srcin1, Lasp1, Stac2, Mien1, Gm12352, Psmd3, ENSMUSG00000085955, Thra,
Msl1, P3h4, Klhl11, Rab5c, Mlx, Retreg3, Tubg1, Plekhh3, Aarsd1, Vat1, Etv4, Mpp3, Tmem101, Hrob, Ubtf, Gpatch8, Ccdc43, Dcakd, Nsf, Kansl1, Mettl2, Cyb561, Gm9910, Taco1, ENSMUSG00000085255,
Tcam1, Snord104, Gm22711, ENSMUSG00000105884, 1810010H24Rik, Pitpnc1, Prkca, Gna13, Gm11696, Amz2, Arsg, Slc16a6, Abca5, Sox9, Gprc5c, Fdxr, Sumo2, Fbf1, Exoc7, Snhg20, ENSMUSG00000088529, Mir6516, Sec14l1, Gm34418, Rbfox3,
Eif4a3, Endov, A930037H05Rik, Reno1, ENSMUSG00000043993, ENSMUSG00000085501, Alyref, Anapc11, Pcyt2, Ccdc57, Wdr45b, Metrnl, Dnajc27, Adcy3, Cenpo, Ptrhd1, Rhob, Vsnl1, ENSMUSG00000097627, Ddx1, Pdia6, Ywhaq, Gm4419, Sox11, Rps7,
Pxdn, Sh3yl1, Acp1, Dld, Hbp1, Prkar2b, Sypl1, 4933406C10Rik, Polr1f, Bzw2, Ankmy2, Immp2l, Pnpla8, Gm47096, Arhgap5, Npas3, Mettl28, Srp54a, Sec23a, Fkbp3, Klhdc1, Arf6, ENSMUSG00000052673, Vcpkmt, Atl1,
Map4k5, Trim9, ENSMUSG00000112945, Frmd6, ENSMUSG00000113900, Arid4a, 3110056K07Rik, Timm9, 2700049A03Rik, Pcnx4, Wdr89, Sgpp1, ENSMUSG00000097729, Gm47766, Erh, Slc39a9, Srsf5, ENSMUSG00000112880, Ttc9, Dpf3, Pnma1, Eif2b2, Nek9, Gtf2a1, Foxn3,
Psmc1, Gm10433, Gm48296, Calm1, Ccdc88c, Ubr7, Gon7, Gm28051, Gm20604, Unc79, Dicer1, Papola, Gm19554, Ccdc85c, Cyp46a1, Dlk1, Hsp90aa1, Zfp839, Rcor1, Cdc42bpb, Zfyve21, Xrcc3, Ppp1r13b, Atp5mj, Kif26a,
ENSMUSG00000097476, 9230104M06Rik, Ptprn2, Tasor2, Gtpbp4, Dip2c, Zmynd11, Lgals8, Lyst, Epdr1, Pgbd1, ENSMUSG00000085788, Zkscan8, Gm11292, ENSMUSG00000113440, H3c7, H2bc9, H2bc6, ENSMUSG00000080741, BC005537, Acot13, Tdp2, ENSMUSG00000086144, Tubb2a, Eci2,
Riok1, Cage1, Txndc5, Bloc1s5, Gm47400, Eef1e1, Gcnt2, Tmem14c, Hivep1, Gfod1, Fam8a1, Ninj1, Iars1, Fbxw17, Spin1, Secisbp2, Auh, Sfxn1, Cltb, Sncb, Unc5a, Smad5, ENSMUSG00000098328, ENSMUSG00000098614, ENSMUSG00000098732,
Hnrnpa0, Hnrnpk, Rmi1, ENSMUSG00000021557, ENSMUSG00000114526, ENSMUSG00000089875, Dapk1, Ptch1, Ptdss1, Mterf3, Fastkd3, Mtrr, Ice1, Lpcat1, Tppp, Glrx, Nr2f1os, Arrdc3, ENSMUSG00000089827, Cetn3, ENSMUSG00000097793, Mef2c, ENSMUSG00000050334, Rasa1, Zcchc9,
Zfyve16, Homer1, Jmy, Ap3b1, Gm9776, Zbed3, F2r, Gfm2, Nsa2, Ptcd2, Mrps27, Map1b, Gm26559, Slc30a5, Mast4, Trappc13, Trim23, Shld3, Adamts6, Cwc27, Srek1ip1, Gpbp1, Gm15287, Map3k1, ENSMUSG00000085204,
Pelo, Parp8, Mrps30, ENSMUSG00000097411, 4833420G17Rik, Flnb, Rpp14, Fezf2, Ube2e2, Nudt13, Dnajc9, Pofut4, Dennd6a, Ccdc66, Actr8, Cacna1d, Sfmbt1, Nek4, Ankrd28, Ercc6, Glud1, Shld2, Gm17110, Ktn1, Tmem260,
Armh4, Ttc5, Parp2, Rpph1, Ndrg2, Tox4, Rab2b, Mettl3, Traj28, Traj27, Dad1, Abhd4, Oxa1l, Ppp1r3e, Zfhx2, Carmil3, Zmym2, Lats2, Gm49361, Ska3, Mrpl57, Zdhhc20, Nup58, Sacs, Dleu2,
Rnaseh2b, Wdfy2, Mir8098, Fdft1, Pinx1, Mir124a-1hg, Ccdc25, Clu, Polr3d, Mir320, Fndc3a, Itm2b, Lrch1, Rubcnl, Zc3h13, Cog3, Tpt1, Gm4285, Enox1, Akap11, Dgkh, Pcdh8, Pcdh9, Klf12, Cln5,
Mycbp2, Obi1, Slitrk5, Mbnl2, 2610035F20Rik, Zic2, Ghr, Cplane1, Amacr, Cdh6, Mir7117, Ropn1l, Gm49208, Rida, Pop1, Rnf19a, Pabpc1, Zfp706, Gm26766, Rrm2b, ENSMUSG00000115249, Sybu, Mtbp, Mrpl13, Zhx1,
Gm29394, Mtss1, Washc5, Nsmce2, Asap1, Ndrg1, ENSMUSG00000091412, Zfat, Them6, Zfp41, Gfus, Ccdc166, Scrib, Hgh1, Lrrc24, 1110038F14Rik, Myh9, Foxred2, Gga1, ENSMUSG00000084864, Pdxp, Gcat, Pla2g6, Kdelr3, Ddx17,
Cby1, Fam227a, Nptxr, ENSMUSG00000105167, Mgat3, Mief1, Atf4, Mrtfa, 4930483J18Rik, Rangap1, Tef, Tob2, Aco2, Phf5a, Polr3h, Csdc2, Ccdc134, Septin3, Ndufa6, Cyb5r3, Gm49463, Fbln1, Lncppara, Cdpf1, Trmu,
Gm49548, Tbc1d22a, Zbed4, Creld2, Alg12, Pim3, Trabd, 1810021B22Rik, Hdac10, Cpne8, Prickle1, Adamts20, Nell2, Ano6, Slc38a2, Gm38144, Ccdc184, Kansl2, Ddx23, Mcrs1, 1700120C14Rik, Tmbim6, Nckap5l, Bcdin3d, Racgap1,
Cers5, Lima1, Gm49494, Letmd1, ENSMUSG00000097827, Pou6f1, Gm49492, Dazap2, ENSMUSG00000097093, Tamalin, A330009N23Rik, Atg101, Eif4b, Rarg, Atp5mc2, Mir688, D930007P13Rik, Trap1, Coro7, Mgrn1, Anks3, Dnaaf8, Alg1, Eef2kmt, Pmm2,
Tmem186, Usp7, Grin2a, Nubp1, Clec16a, Snn, Txndc11, Mrtfb, Parn, Bfar, Pphln1-ps1, Ntan1, ENSMUSG00000099314, Mzt2, Fgd4, Top3b, Ypel1, Crkl, Med15, Dgcr6, Comt, Txnrd2, Cdc45, Ufd1, Hira,
Mrpl40, Map6d1, ENSMUSG00000116913, Ap2m1, Alg3, Eef1akmt4, Eef1ece2, Ece2, Polr2h, Masp1, Rtp4, Gm45338, Gm37419, Bcl6, Ppp1r2, Wdr53, Fbxo45, Tfrc, Lrch3, Sec22a, Polq, Rabl3, Gtf2e1, Lrrc58, Gsk3b,
Poglut1, Arhgap31, Ccdc191, Qtrt2, Gramd1c, Spice1, Boc, Mir3081, Rmp64, Plcxd2, Nectin3, Dzip3, Ift57, Bbx, ENSMUSG00000022639, Cblb, Cep97, ENSMUSG00000102101, Trmt10c, Cpox, Cldnd1, Riox2, Arl13b, Cxadr, D16Ertd472e,
Ncam2, App, Hemk2, Grik1, Sod1, Itsn1, Mrps6, Slc5a3, Gm49711, Morc3, ENSMUSG00000116927, Chaf1b, Pigp, Ttc3, Ets2, Brwd1, ENSMUSG00000117289, Zbtb21, Scaf8, Gm21926, Tulp4, Pde10a, 6530411M01Rik, Prkn, Pacrg,
Acat2, Sod2, Tcte2, Gm49936, Psmb1, Tbp, Rgmb, Zfp948, Zfp40, Kctd5, Amdhd2, Tbc1d24, Noxo1, Gfer, Telo2, Tsr3, Gnptg, Lmf1, Ciao3, Fbxl16, Wdr90, Mettl26, Rab11fip3, Crebrf, Hmga1,
Gm49774, Fkbp5, ENSMUSG00000066170, ENSMUSG00000097714, Mapk14, Mtch1, ENSMUSG00000117575, Wdr4, Gm50103, Pknox1, ENSMUSG00000093323, U2af1, Brd4, Gm26549, Akap8l, ENSMUSG00000084600, Cd320, H2-DMa, Tap1, Psmb9, Ppt2, Atf6b, Zbtb12, Atp6v1g2, Nfkbil1,
Gm22589, Vars2, Ddr1, Rpp21, Cenpq, Mmut, Cdc5l, B230354K17Rik, Polh, Xpo5, Mrpl2, Klc4, Rrp36, Mea1, Klhdc3, Cnpy3, Pex39, Taf8, Gm20517, Bysl, Med20, Plcl2, Tbc1d5, Shd, Mpnd,
A230051N06Rik, Mir7b, Ptprs, Gtf2f1, ENSMUSG00000109739, Rab31, Ndufv2, Ptprm, Smchd1, Spdyaos, Ypel5, Lbh, Spast, Yipf4, Qpct, Cyp1b1, Gemin6, Sos1, Map4k3, ENSMUSG00000054957, Prepl, Camkmt, Prkce, Socs5, Calm2,
Fbxo11, Bambi, Zeb1, ENSMUSG00000063087, ENSMUSG00000103138, Arhgap12, Rab18, Rmc1, Kctd1, Trappc8, Rnf138, Nol4, Mapre2, Rmp24, Slc39a6, Elp2, Tpgs2, AW554918, Sap130, Ammecr1l, Map3k2, Bin1, ENSMUSG00000097413, Epb41l4aos, Gm23639,
Apc, Gm10548, Srp19, Reep5, Pkd2l2, ENSMUSG00000118380, Matr3, Slc35a4, Apbb3, Tmco6, Wdr55, Taf7, Nr3c1, Mcc, Tmed7, Eif1a, Sema6a, Tnfaip8, Cep120, Csnk1g3, Phax, Aldh7a1, Slc12a2, Rbm22, Fech,
Oacyl, Afg3l2, Spire1, Elac1, Me2, Cxxc1, Rpl17, Snord58b, Dym, Smad7, Ctif, Pias2, St8sia5, ENSMUSG00000073532, Ark2n, ENSMUSG00000056682, Atp5f1a, Epg5, Setbp1, Adnp2, Ctdp1, Gm50209, Gm50292, ENSMUSG00000117842, Gm52988,
Cbln2, ENSMUSG00000024869, Gm16312, Nudt8, 4833408A19Rik, Cdk2ap2, Pcx, Dpp3, Gm54420, Slc29a2, B4gat1, Gm50388, Klc2, ENSMUSG00000117710, Pacs1, Cfl1, ENSMUSG00000043488, Neat1, Pola2, Syvn1, Cdca5, Zfpl1, Sac3d1, Arl2, Ehd1,
Gm14963, Rps6ka4, Esrra, Ppp1r14b, Vegfb, Macrod1, Otub1, Slc3a2, Tmem179b, Hnrnpul2, Ttc9c, Bscl2, Mta2, Incenp, ENSMUSG00000118100, Tmem138, Cyb561a3, Vps37c, A430093F15Rik, Prpf19, Patl1, ENSMUSG00000086213, Psat1, Cep78, C130060C02Rik,
Vldlr, Pum3, Slc1a1, Cdc37l1, A930007I19Rik, Ric1, Sgms1, Sgms1os1, Minpp1, Gm54639, Pten, Ch25h, Gm26902, Pank1, Htr7, Btaf1, Marchf5, Exoc6, Fra10ac1, Noc3l, Sorbs1, Entpd1, Tll2, Frat1, Frat2,
Mms19, Ubtd1, Morn4, Pi4k2a, Slc25a28, BC037704, Entpd7, Cwf19l1, Scd2, Slf2, Sfxn3, Oga, Pprc1, Gsto1, Xpnpep1, ENSMUSG00000118369, Dusp5, Gm50394, Smc3, Gm50402, Nanos1, Fam171a1, Dclre1c, Cdnf, Msantd7,
Hspa14, Frmd4a, ENSMUSG00000118578, Vim, Hacd1, Cacnb2, ENSMUSG00000075525, Mllt10, Dnajc1, Pdss1, ENSMUSG00000069136, Edf1, Ubac1, Qsox2, Sec16a, 0610009E02Rik, Med22, Rpl7a, Gm23969, Rexo4, Cacfd1, Tsc1, Urm1, Gle1, Dync2i2,
Zdhhc12, Zer1, Lrrc8a, ENSMUSG00000100747, Miga2, Gm32316, BC005624, Usp20, Gpr107, D330023K18Rik, Ptges2, Lrsam1, Rpl12, Zbtb43, Hspa5, Stom, ENSMUSG00000098367, ENSMUSG00000099117, Rbm43, Stam2, Pkp4, Ttc21b, ENSMUSG00000085386, Cers6, Fastkd1,
Phospho2, Cfap210, Dync1i2, Dlx2, Ube2e3, Rtn4rl2, Slc39a13, Madd, Ddb2, Gm13889, Alkbh3, Api5, Traf6, Commd9, ENSMUSG00000085110, Trim44, Cat, A930018P22Rik, Cstf3, Qser1, Eif3m, Pax6, Kif18a, Lgr4, Lpcat4,
Nop10, Emc4, Scg5, Zfp770, ENSMUSG00000086328, Eif2ak4, Bub1b, Disp2, Knl1, Vps18, Chac1, Ino80, Nusap1, Oip5, Mga, Zfp106, Haus2, Lrrc57, AV039307, Ttbk2, Golm2, Gm14019, Spg11, Bloc1s6, Bloc1s6os,
Dtwd1, Fam227b, Bcl2l11, Tmem87b, Vps16, Pced1a, Ptpra, ENSMUSG00000087405, Rassf2, Tmem230, Mkks, Slx4ip, Gm56450, Btbd3, Tasp1, Macrod2, Pcsk2, Pcsk2os1, Dstn, Rrbp1, Snx5, Mgme1, Insm1, Ralgapa2, Kiz,
Pygb, Nanp, Fkbp1a, ENSMUSG00000087433, Snph, Psmf1, Csnk2a1, Tbc1d20, Bcl2l1, Tm9sf4, Mapre1, Cdk5rap1, Actl10, Raly, Pigu, Mir695, Acss2, Trpc4ap, Mmp24os1, Eif6, Gm16098, Ergic3, 6430550D23Rik, Phf20, Rpn2,
Mroh8, Snhg17, Actr5, Pkig, Snx21, Acot8, Zswim3, Ctsa, Neurl2, Slc12a5, Ncoa5, Cdh22, Trp53rka, Sulf2, Trp53rkb, Cse1l, Ddx27, Slc9a8, Rnf114, Spata2, ENSMUSG00000085914, Gm20431, Peds1, Adnp, Mocs3,
Dpm1, ENSMUSG00000093752, Zfp217, Pfdn4, Gm16796, Rtf2, LOC118568483, Rae1, Ppp1r3d, Fam217b, Lsm14b, Adrm1, Mir124a-3, ENSMUSG00000098051, Kcnq2, Ppdpf, Gmeb2, Prpf6, Polr3k, Pex2, Hey1, Zbtb10, Lrrcc1, E2f5, ENSMUSG00000082766,
ENSMUSG00000048106, Nlgn1, ENSMUSG00000074664, Fndc3b, Tnik, Phc3, Ndufb5, Mrpl47, Usp13, Sox2ot, Bltp1, Fgf2, Ankrd50, Hspa4l, Slc7a11, 5031434O11Rik, Gm30074, Exosc8, Alg5, Sertm1, Ssr3, ENSMUSG00000048916, Lekr1, Mlf1, Schip1,
Ppm1l, Nmd3, Fnip2, 4930589L23Rik, Ppid, Gria2, Dchs2, Gm10710, Glt28d2, Gm37240, ENSMUSG00000106508, Cd1d1, Arhgef11, ENSMUSG00000093230, Smg5, Lamtor2, Arhgef2, ENSMUSG00000093390, Clk2, Trim46, Krtcap2, Efna1, Flad1, Cks1b, Shc1,
Atp8b2, Rab13, Rps27, Dennd4b, Chtop, Tdrkh, ENSMUSG00000097515, Gm42463, Zfp687, ENSMUSG00000085956, Cdc42se1, Mllt11, Prune1, Mindy1, Rprd2, Ciart, Plekho1, Otud7b, H2ac20, Gm15444, ENSMUSG00000106431, H2ac19, ENSMUSG00000106587, Gm38227, Gm42743,
Gm20628, H2bc18, Gphr, Gja5, Chd1l, Gm43075, Prkab2, Lrig2, ENSMUSG00000105659, St7l, Capza1, Slc6a17, Gnai3, Psma5, ENSMUSG00000085102, Sars1, Tmem167b, Stxbp3, Prmt6, ENSMUSG00000105509, Dph5, A930005H10Rik, Cdc14a, Dbt, ENSMUSG00000097311,
Mir137, ENSMUSG00000093000, ENSMUSG00000104178, Tlcd4, Alg14, Cnn3, Abcd3, Gclm, ENSMUSG00000057359, Mir760, ENSMUSG00000105057, Sec24d, Mettl14, Ank2, Hadh, Papss1, Cisd2, Ppp3ca, H2az1, ENSMUSG00000105676, Trmt10a, Mttp, Eif4e, Lmo4, Selenof,
Hs2st1, Znhit6, Prkacb, Ttll7, ENSMUSG00000106515, Ankrd13c, Rps20, Gm24016, Rab2a, Asph, ENSMUSG00000092724, Cfap418, Trp53inp1, Coq3, Fbxl4, ENSMUSG00000107859, Klhl32, Ufl1, Lyrm2, Pm20d2, Pnrc1, Rars2, Orc3, Tzmp1, Topors,
Dnaja1, Mir207, Dnajb5, Gne, Rnf38, Zcchc7, Tomm5, Dcaf10, Erp44, Invs, Msantd3, Nipsnap3b, Txn1, Inip, Slc31a2, Slc31a1, Fkbp15, Tnc, Cdk5rap2, Psip1, Ccdc171, Sh3gl2, Rraga, Mllt3, Gm12631,
Klhl9, Gm26566, Usp1, Atg4c, Dhcr24, Ndc1, Scp2, Coa7, Cc2d1b, Gm12743, Zfyve9, Rnf11, Dmrta2, ENSMUSG00000085256, Agbl4, Bend5, Mknk1, Faah, Nsun4, Nasp, Prdx1, Slc2a1, P3h1, AU022252, Ybx1,
Gm37817, Ppih, Foxj3, Smap2, Mycl, Trit1, Hpcal4, Sf3a3, Mtf1, Gnl2, Meaf6, Gm12932, Thrap3, Trappc3, Psmb2, Sfpq, Zmym6, Dlgap3, Phc2, Trim62, Rbbp4, Zbtb8os, Ccdc28b, Mecr, ENSMUSG00000077323,
Gm28872, Sesn2, Gm12981, Tmem222, Hmgn2, Dhdds, Mtfr1l, Tmem50a, Srsf10, Pnrc2, Gale, Eloa, Hnrnpr, Kdm1a, Eif4g3, Kif17, Akr7a5, Slc66a1, Rcc2, Mfap2, ENSMUSG00000048406, Efhd2, Gm29367, Pramel12, Vps13d,
Mfn2, Mthfr, Clcn6, Fbxo6, Disp3, Srm, Cenps, Tmem201, Spsb1, Gm23405, Dnajc11, Klhl21, Gm9768, Acot7, Rpl22, Dffb, Cep104, Lrrc47, ENSMUSG00000097871, Prkcz, Slc35e2, Mib2, Fndc10, Tmem240, 1500002C15Rik,
Mrpl20, Aurkaip1, Plekhn1, Cdk6, Akap9, Gtpbp10, Magi2, Phtf2, Tmem60, Ptpn12, Fam185a, Ccdc146, Napepld, Psmc2, Dnajc2, Kmt2e, Pus7, Klhl7, Cdk5, Actr3b, Paxip1, Gm26608, Dnajb6, ENSMUSG00000053121, Hadha,
Hadhb, Kcnk3, Preb, ENSMUSG00000101678, Gtf3c2, Fndc4, Gm10463, Yes1, Gm43852, Prr14l, Uvssa, Zfyve28, Cfap99, Slc75a1, Acox3, Ablim2, Sorcs2, Tbc1d14, D5Ertd579e, Mrfap1, Wdr1, Fbxl5, Gm43182, Med28, Dhx15,
9230114K14Rik, Tbc1d19, N4bp2, Gabrg1, Ociad1, Sgcb, Gm43799, Fip1l1, Srd5a3, Tmem165, Srp72, Uba6, Grsf1, Mob1b, Cox18, Ankrd17, Gm9958, Sdad1, Prdm8, ENSMUSG00000089809, Hnrnpd, Hnrnpdl, Enoph1, Mrps18c, Helq,
Gm43511, ENSMUSG00000097877, Cdc7, Glmn, Rpap2, Mtf2, Idua, Gm42488, Iscu, Myo1h, Unc119b, Pop5, Dynll1, ENSMUSG00000086368, Triap1, Gatc, Sirt4, Rplp0, Srrm4, Pebp1, Fbxo21, ENSMUSG00000088085, Spring1, Rnft2, Ddx54,
Rita1, Rasal1, Gm15749, Dtx1, Naa25, Tmem116, Erp29, Mapkapk5, Adam1a, Gm42878, Pheta1, ENSMUSG00000104719, Ppp1cc, Anapc7, Rnf34, Gm38102, Bcl7a, ENSMUSG00000087336, Diablo, Vps33a, Clip1, Gm43797, Ogfod2, ENSMUSG00000085433, Snrnp35,
Tmed2, Ubc, Gm10382, Dhx37, Chchd2l2, Tmem248, Gm6598, Auts2, Rcc1l, B230377A18Rik, Gtf2i, Rfc2, Gm43372, Pom121, Por, Ssc4d, Polr2j, Prkrip1, Fis1, Vgf, Ap1s1, Pop7, 9130604C24Rik, Gnb2, Zcwpw1,
Zfp113, Prkar1b, Gpr146, Zfand2a, Mafk, Ttyh3, Radil, Wipi2, Actb, Fscn1, Spdye4b, Rbak, Zfp12, Aimp2, ENSMUSG00000079109, Trrap, Smurf1, Arpc1a, Pdap1, Bud31, Atp5mf, Zfp655, Pomp, Katnal1, Hmgb1,
ENSMUSG00000097321, Nxph1, Coxfa4, Foxp2, Ptprz1, Zfp800, Snd1, Tnpo3, Smo, Klhdc10, Tmem209, Ssmem1, Cep41, Chchd3, Slc35b4, Akr1b1, Agbl3, Stmp1, Mtpn, Ubn2, Fmc1, Mrps33, Agk, Ephb6, Atp6v0e2,
1700026J14Rik, Zfp775, Malsu1, Pals2, Gsdme, Kbtbd2, ENSMUSG00000108080, Nt5c3, Vmn1r4, Tigd2, Smarcad1, E230016M11Rik, Gadd45a, Serbp1, Rpia, Eif2ak3, Rnf103, Reep1, Usp39, Ggcx, Retsat, Elmod3, Tmsb10, Suclg1, Hk2,
Ino80b, Mthfd2, Gm43890, Nagk, Tprkb, Nat8f1, Dusp11, 4930553P18Rik, Add2, Pcyox1, Tia1, Gmcl1, Gm44036, Gfpt1, Isy1, Cnbp, ENSMUSG00000107798, Rpn1, Eefsec, ENSMUSG00000107561, Podxl2, Chchd6, Zxdc, Gm44117, Nup210,
Wnt7a, ENSMUSG00000108804, Chchd4, Tmem43, Prickle2, ENSMUSG00000045095, Lrig1, Arl6ip5, Mitf, Prok2, Gm26748, Shq1, Ppp4r2, Rad18, Thumpd3, Gm43868, Gt(ROSA)26Sor, Setd5, Mtmr14, Ogg1, Gm15492, Brk1, Vhl, Mbd4, Ift122,
Cacna1c, Erc1, Rad52, ENSMUSG00000097831, Wnk1, Atp6v1e1, Pex26, Gm16557, Pex5, Lpcat3, Phb2, Emg1, Tpi1, Gpr162, Cops7a, ENSMUSG00000065765, Mrpl51, Ncapd2, ENSMUSG00000030337, Tigar, Fkbp4, Gm10069, ENSMUSG00000107946, Gpr19, H4c16,
Gm43969, H2aj, ENSMUSG00000105415, Lmo3, Recql, Golt1b, C2cd5, Bhlhe41, Med21, Ccdc91, ENSMUSG00000072660, Caprin2, Dennd5b, Etfbkmt, Tfpt, Prpf31, Rps9, Ttyh1, Rdh13, Gm15873, Syt5, Kmt5c, Gm24537, Tmem238, Epn1,
Zfp954, Gm44697, Bicra, Kptn, Dhx34, Irf2bp1, Sympk, Foxa3, Qpctl, Snrpd2, Ercc1, Cadm4, Pinlyp, Xrcc1, Rabac1, ENSMUSG00000108523, Dedd2, Gsk3a, Megf8, Bckdha, Exosc5, Egln2, Coq8b, Sptbn4, Zfp780b,
Samd4b, Sirt2, Nfkbib, Actn4, Zfp74, ENSMUSG00000063623, Gm26920, Zfp566, Zfp146, Gm5113, Cox6b1, Tmem147, Tmem147os, Gpi1, Cebpg, ENSMUSG00000108333, ENSMUSG00000097509, Zfp715, Zfp719, Josd2, Kcnc3, ENSMUSG00000109491, Akt1s1, Tbc1d17, Mir707,
Ap2a1, Scaf1, Dbp, Grwd1, ENSMUSG00000110020, Ptpn5, Prmt3, Rps12l1, Herc2, Gm34121, Ube3a, Entrep2, Snrpa1, Adamts17, Mef2a, Klhl25, ENSMUSG00000059146, ENSMUSG00000052629, Mir9-3, Zfp710, Idh2, Ttll13, Unc45a, Rps17, Mesd,
Gm49493, Grm5, 2310010J17Rik, Picalm, Rab30, ENSMUSG00000074024, Ddias, Prcp, Tenm4, Usp35, Kctd21, Ints4, Capn5, ENSMUSG00000097749, Map6, Gm26705, Clpb, Lamtor1, Tomt, Stim1, Fhip1b, Gm45885, Apbb1, Trim3, Stk33,
1700095J03Rik, Snora3, Zbed5-ps, Btbd10, Far1, Rps15a, Knop1, Iqck, Hs3st2, Gga2, Ubfd1, Ears2, Cacng3, Rbbp6, ENSMUSG00000108452, Tnrc6a, Zkscan2, Kdm8, Spns1, Tufm, Sgf29, 2510046G10Rik, Ino80e, Hirip3, Maz,
Cd2bp2, 1700008J07Rik, Gm21974, Vkorc1, Zfp696, Mcmbp, Sec23ip, Gm44672, Wdr11, Plekha1, ENSMUSG00000086108, 2310057M21Rik, Gm10584, Adam12, Echs1, Mtg1, Bet1l, Ric8a, Gm45785, Sirt3, Psmd13, Rnh1, Hras, Lrrc56, Deaf1,
Slc25a22, Mob2, Cd81, R74862, Tssc4, Kcnq1ot1, Nap1l4, Shank2, Insr, Pnpla6, Trappc5, Gm45231, Efnb2, ENSMUSG00000040467, Arglu1, Mir7654, Lig4, Irs2, Ing1, Ankrd10, Mir7238, Arhgef7, ENSMUSG00000047935, Sox1, Upf3a,
Champ1, Gm37844, Mcph1, Gm10060, 6820431F20Rik, Nek3, Vdac3, Kat6a, Gpat4, Letm2, ENSMUSG00000043794, Plpp5, Plpbp, ENSMUSG00000091154, Tti2, Snord13, Nrg1, Ppp2cb, Gsr, Leprotl1, Mfhas1, Vps37a, Cnot7, Mtmr7, Asah1,
Ufsp2, Cfap96, Cfap97, Tenm3, Spcs3, Sh3rf1, Naf1, Tssk6, Gatad2a, Ncan, Borcs8, Rfxank, ENSMUSG00000079033, Tmem161a, Armc6, Sugp2, Lsm4, Mast3, Mir7240, Arrdc2, Rpl18a, Myo9b, Haus8, Abhd8, Colgalt1,
Zfp882, Fam32a, Ap1m1, Cherp, Slc35e1, ENSMUSG00000097000, Tom1, Gm45822, Hmox1, Lsm6, Zfp827, Usp38, Elmod2, Tecr, Gipc1, Samd1, Rfx1, Junb, 4921524J17Rik, 1700051O22Rik, N4bp1, Cbln1, Gm2694, Gm6658, Aktip,
Crnde, Gnao1, Mt3, Herpud1, Gm15890, Cpne2, Arl2bp, Got2, Fhod1, Slc9a5, Zdhhc1, Atp6v0d1, ENSMUSG00000104168, Slc7a6, Zfp90, Chtf8, Utp4, Derpc, Nob1, Zfp821, Cmc2, Cenpn, Cotl1, Usp10, ENSMUSG00000092329,
6430548M08Rik, Gse1, Gm27030, Slc7a5, ENSMUSG00000074052, Zc3h18, Tubb3, Afg3l1, 2310022B05Rik, Exoc8, Sprtn, Tsnax, Tarbp1, Itgb1, Gucy1a2, Dync2h1, Dcun1d5, Yap1, Gm45494, Maml2, Sesn3, Amotl1, Panx1, Med17, Zfp26,
Fdx2, Gm49373, Slc44a2, Gm39302, Ilf3, Swsap1, Elof1, ENSMUSG00000111856, Matcap2, Herpud2, Gm29642, Vps26b, Ncapd3, Ntm, Ets1, Scn3b, Mir100hg, Mir125b-1, Gm28119, Arhgef12, Nectin1, Ift46, Zbtb16, Fdxacb1, Cfap68,
Ppp2r1b, Rab39a, Dnaja4, Fbxo22, Lingo1, Imp3, Cox5a, Scamp2, Clk3, Ubl7, Islr2, 1600029O15Rik, Neo1, Adpgk, Arih1, Celf6, Parp6, ENSMUSG00000111169, Tle3, ENSMUSG00000074256, Rplp1, Glce, Mir5133, Anp32a, ENSMUSG00000094201,
Map2k1, Tipin, Hacd3, Dpp8, Igdcc4, Clpx, Csnk1g1, Ciao2a, Herc1, Rora, Polr2m, Tcf12, Gm44503, Dnaaf4, Leo1, Mlip, C920006O11Rik, Eef1a1, Cox7a2, Cdc50a, 4930429F24Rik, Phip, Syncrip, Gk5, Rnf7,
Nmnat3, Armc8, Nck1, Stag1, Msl2, Ppp2r3a, Cep63, Anapc13, Ryk, Rab6b, Srprb, Topbp1, Cdv3, Nphp3, Gm33054, Uba5, Acad11, Dnajc13, Mrpl3, Nudt16, Rpl29, Manf, ENSMUSG00000090207, 4930447F24Rik, Impdh2,
Prkar2a, Nckipsd, Nme6, ENSMUSG00000070282, Dhx30, Ptpn23, Stac, Dync1li1, Gorasp1, Ttc21a, Eif1b, D830035M03Rik, Rpl14, Gm39456, Ss18l2, Nktr, Ano10, Tmem42, Gm9856, Gm49323, Exosc7, Zdhhc3, Sacm1l, Pim2, Ddx3x,
Cask, Uba1, Cdk16, Araf, Ndufa1, Rnf113a1, Mmgt1, Ids, Fam50a, G6pdx, Las1l, Efnb1, Nono, Taf1, Ogt, Rtl5, ENSMUSG00000099126, Pbdc1, Atp7a, Zfp711, Pabpc5, Cstf2, Gla, Hnrnph2, Morf4l2,
Kcne5, Tsr2, Ribc1, Smc1a, Map7d2, Siah1b, Gemin8, Gpm6b, Msl3, Xkr4, Mrpl15, Tcea1, Rgs20, Atp6v1h, Rb1cc1, ENSMUSG00000090031, Adhfe1, Mybl1, Vcpip1, Gm39590, Slco5a1, Ncoa2, Tram1, Lactb2, Rdh10,
Rpl7, Tmem70, Jph1, Mcm3, Efhc1, Kcnq5, Rims1, Smap1, Sdhaf4, ENSMUSG00000102495, Phf3, Khdrbs2, Rab23, Bag2, Bend6, Smim39, Fam168b, Arid5a, Cnnm3, Ankrd39, Cox5b, Cracdl, Rev1, Npas2, Cnot11,
Map4k4, AI597479, Poglut2, Bivm, Wdr75, Slc39a10, Gls, Nemp2, Hecw2, Ccdc150, Pgap1, Spats2l, Kctd18, Bzw1, Ppil3, Nif3l1, Orc2, Gm15834, Tmem237, ENSMUSG00000097573, Gm973, Nop58, Fam117b, Nbeal1, Cyp20a1,
Raph1, ENSMUSG00000098850, Fastkd2, Mdh1b, Klf7, Creb1, ENSMUSG00000102140, Rpe, Kansl1l, Acadl, Lancl1, Atic, ENSMUSG00000094050, ENSMUSG00000093843, Xrcc5, Arpc2, Tmbim1, Cdk5r2, Zfand2b, Tuba4a, Chpf, Tmem198, Epha4, Gm28386, Farsb,
Irs1, Agfg1, ENSMUSG00000093782, Trip12, Fbxo36, Eif4e2, Gigyf2, Atg16l1, Usp40, Ackr3, Cops8, Ift54, Hdac4, Ndufa10, Cops9, Gpc1, Dusp28, Kif1a, Farp2, Thap4, Atg4b, Ing5, Fam174a, St8sia4, Macir,
Pam, Rnf152, Gm17634, Bcl2, Vps4b, Gli2, Gm27184, Tmem185b, Epb41l5, Ccnt2, 2900009J06Rik, Yod1, Mapkapk2, Dyrk3, Rab29, Nucks1, Klhdc8a, Nuak2, Nfasc, Snrpe, Btg2, Cyb5r1, Kdm5b, Syt2, Ube2t,
Arl8a, Ipo9, Phlda3, Kif21b, Gm15850, Zfp281, Platr23, Dennd1b, Gm37045, Gm18553, Zbtb41, Glrx2, Ivns1abp, ENSMUSG00000100954, Rnf2, Colgalt2, Rgl1, Arpc5, Lamc1, Shcbp1l, Rgs16, Ier5, Ralgps2, ENSMUSG00000101905, Cryzl2,
4930523C07Rik, ENSMUSG00000104111, Cacybp, 4933417C20Rik, Cenpl, Dars2, Klhl20, Pigc, Gm38304, Dnm3, ENSMUSG00000066752, Gorab, Mpzl1, Ildr2, Tada1, Fam78b, Nuf2, Uap1, Gm37748, Nos1ap, Atf6, Ndufs2, Usp21, Klhdc9, Vangl2

Transcription factor: Arnt2 (aryl hydrocarbon receptor nuclear translocator 2)
